Organism: Rattus norvegicus
Source: Gene Ontology annotations
Aspect: biological process
Evidence codes: IBA biological aspect of ancestor; IEA electronic annotation; ISO sequence orthology

Genes annotated directly (5):
- Sfrp1 (secreted frizzled-related protein 1): acts upstream of or within, ISO
- Amh (anti-Mullerian hormone): involved in, IBA
- Wnt5a (Wnt family member 5A): acts upstream of or within, ISO
- Sfrp2 (secreted frizzled-related protein 2): acts upstream of or within, ISO
- Lhfpl2 (LHFPL tetraspan subfamily member 2): involved in, IEA; ISO

Further genes annotated to more specific terms (212):
Ace, Ace3, Acvr2a, Adam15, Adam1a, Adam1b, Adam2, Adam21, Adam24, Adam25, Adam26a, Adam29, Adam3, Adam30, Adam32, Adam34, Adam34l, Adam5, Adam6, Adgrg1, Adrm1, Ago4, Ahsg, Akap9, Akr1c3,
Amhr2, Ar, Arid4a, Arid4b, Arid5b, Aspm, Atn1, Atrx, Axdnd1, Bax, Bcl2, Bcl2l1, Bcl2l11, Bcl2l2, Bik, Bok, Brip1, C18h18orf63, Cbl, Ccnd1, Ccno, Cd2ap, Cited2, Col9a3, Crem,
Crkl, Csmd1, Cst3, Ctnna1, Ctsl, Cyp11a1, Cyp17a1, Cyp19a1, Cyp1b1, Dhh, Dmrt1, Dnaaf11, Dnaaf3, Eif2s2, Ercc1, Esr1, Esr2, Fanca, Fance, Fdps, Fer, Fgf9, Flna, Fndc3a, Fshb,
Fshr, Fstl3, Gata1, Gata3, Gata4, Gata6, Gdnf, Gfra1, Gja1, Gmnc, Hmga2, Hmgb2, Hmgb2l1, Hmgb2l2, Hmgcs1, Hnrnpa1, Hnrnpa2b1, Hnrnpk, Hoxa10, Hoxa11, Hoxa9, Hsd17b10, Hsd17b3, Hsd17b4, Hsd3b1,
Hsd3b2, Icam1, Ing2, Inha, Inhba, Inhbb, Insl3, Insl6, Insr, Itgb1, Jag2, Jmjd1c, Kcne1, Kcnq1, Kdm3a, Kdm5a, Kdr, Kif18a, Kit, Kitlg, Klhl10, Lepr, Lhcgr, Lhx9, Lrp2,
Map7, Mas1, Mcidas, Met, Mfn1, Mfn2, Mgst1, Mmp14, Msh2, Nasp, Ncoa1, Ncoa2, Ncoa3, Nhlh2, Nkx2-1, Nkx3-1, Nr0b1, Nr3c1, Nr5a1, Nr5a2, Ntrk1, Nudt1, Nup210l, Odad3, Patz1,
Pdgfa, Pdgfb, Pdgfra, Pdgfrb, Pitx2, Plekha1, Prdx4, Prps1l1, Prps1l3, Rab13, Rad21l1, Rara, Rbp4, Rec8, Ren, Rhobtb3, Rnase10, Rnf38, Rnf4, Rrm1, Rxfp2, Safb2, Sdc1, Sf1, Sgms1,
Sgpl1, Six4, Smad4, Sox3, Sox8, Sox9, Spata2, Spink2, Srd5a1, Srd5a2, Sry, Sry3b2, Star, Tbc1d20, Tcf21, Tesc, Tex11, Tex19.1, Tex19.2, Tfap2c, Tfpt, Tgfb2, Tgfbr1, Tlr3, Tlr5,
Tlr9, Tmf1, Tnfrsf10b, Tnfsf10, Ubb, Utf1, Wdr48, Wnt2b, Wnt4, Wt1, Ybx3, Zfp42

GO term: development of primary male sexual characteristics
The process whose specific outcome is the progression of the primary male sexual characteristics over time, from their formation to the mature structures. The primary male sexual characteristics are the testes, and they develop in response to sex hormone secretion.
Identifier: GO:0046546
Parent terms: is a development of primary sexual characteristics; part of male sex differentiation
Child terms with annotated genes: male gonad development (216)
